# mir-4524

Organism: Homo sapiens
Source: miEAA, miRBase Family precursor

microRNAs (2):
hsa-mir-4524a, hsa-mir-4524b
